DIABLO (Homo sapiens): relations recorded in curated interaction databases

DIABLO interacts with AARS2 (BioGRID) [PMID 31536960]; ABCE1 (BioGRID) [PMID 22863883]; ABRAXAS2 (BioGRID) [PMID 32877691]; ACADM (BioGRID) [PMID 31536960]; ACTR2 (BioGRID) [PMID 32877691]; ADCK2 (BioGRID) [PMID 32877691]; AFG3L2 (BioGRID) [PMID 32877691]; AGTRAP (IntAct/BioGRID) [PMID 26871637, 32296183]; AIFM1 (BioGRID) [PMID 32877691, 34079125]; ALDH1B1 (BioGRID) [PMID 31536960]; ALDH2 (BioGRID) [PMID 31536960]; ALDH9A1 (BioGRID) [PMID 31536960]; AP1B1 (BioGRID) [PMID 22863883]; APOC2 (BioGRID) [PMID 32296183]; APOC4 (IntAct/BioGRID) [PMID 32296183]; APOOL (BioGRID) [PMID 32877691]; AREL1 (BioGRID) [PMID 23479728]; ARL6IP1 (IntAct/BioGRID) [PMID 25416956, 26871637, 32296183]; ARMC8 (BioGRID) [PMID 33961781]; ARNT (IntAct/BioGRID) [PMID 21988832]; ASCC3 (BioGRID) [PMID 35941108]; ATAD3A (BioGRID) [PMID 32877691]; ATAD3B (BioGRID) [PMID 32877691]; ATG2A (IntAct) [PMID 31412244]; ATG7 (BioGRID) [PMID 35831314].
DIABLO interacts with ATIC (BioGRID) [PMID 31536960]; ATP2C1 (BioGRID) [PMID 35941108]; ATP6V0C (IntAct) [PMID 32296183]; ATPAF1 (BioGRID) [PMID 31536960]; ATXN10 (BioGRID) [PMID 32877691]; ATXN3 (BioGRID) [PMID 30455355]; AURKA (BioGRID) [PMID 32989298]; BEX3 (BIND/HPRD) [PMID 15178455]; BIRC2 (IntAct/BioGRID/HPRD) [PMID 10929712, 12218061, 12525502, 12571250, 12865429, 14960576 and 13 more]; BIRC3 (IntAct/BioGRID/HPRD) [PMID 10929712, 12525502, 12571250, 14960576, 16282325, 18485876 and 5 more]; BIRC5 (IntAct/BioGRID/HPRD) [PMID 12660240, 14699067, 15541727, 21536684, 23251006]; BIRC6 (BIND/IntAct/BioGRID/HPRD) [PMID 15200957, 15300255, 15507451, 15781261, 20957035, 22788920 and 5 more]; BIRC7 (BIND/IntAct/BioGRID/HPRD) [PMID 11801603, 12620238, 16729033, 22902369, 26186194, 26412467 and 2 more]; BIRC8 (IntAct/BioGRID) [PMID 15485395, 26186194, 28514442, 33961781]; BRCA1 (BioGRID) [PMID 34591612]; CAPNS1 (BioGRID) [PMID 31536960]; CASP9 (HPRD) [PMID 11242052]; CAV2 (IntAct/BioGRID) [PMID 31980649]; CCAR1 (BioGRID) [PMID 35831314]; CCDC61 (IntAct) [PMID 31789463]; CD40 (BioGRID) [PMID 20614026]; CDC34 (BioGRID) [PMID 35027744]; CDK5 (BioGRID) [PMID 35941108]; CEP85 (BioGRID) [PMID 32877691]; CHCHD3 (BioGRID) [PMID 32877691].
DIABLO interacts with CHCHD4 (BioGRID) [PMID 32877691]; CHCHD6 (BioGRID) [PMID 32877691]; CKMT1A (BioGRID) [PMID 32877691]; CKMT1B (BioGRID) [PMID 32877691]; CLPB (BioGRID) [PMID 32877691]; CMTM4 (IntAct/BioGRID) [PMID 32296183]; COA7 (BioGRID) [PMID 32877691]; COPS7B (BioGRID) [PMID 35941108]; COX15 (BioGRID) [PMID 32877691]; COX4I1 (IntAct/BioGRID) [PMID 21274005, 32877691]; COX5A (BioGRID) [PMID 32877691]; COX6B1 (BioGRID) [PMID 32877691]; CPOX (BioGRID) [PMID 32877691]; CS (BioGRID) [PMID 34079125]; CUL3 (BioGRID) [PMID 35563538]; CUL7 (BioGRID) [PMID 31343991]; CXCL1 (BioGRID) [PMID 33961781]; DBN1 (BioGRID) [PMID 35941108]; DDOST (BioGRID) [PMID 32877691]; DDX39A (BioGRID) [PMID 32393512]; DDX46 (BioGRID) [PMID 35831314]; DERL2 (IntAct/BioGRID) [PMID 32296183]; DGAT2L6 (IntAct/BioGRID) [PMID 32296183]; DHFR (BioGRID) [PMID 32877691]; DHRS1 (IntAct/BioGRID) [PMID 32296183].
DIABLO interacts with DHX30 (BioGRID) [PMID 32877691]; DLD (IntAct/BioGRID) [PMID 29128334]; DLST (BioGRID) [PMID 32877691]; DMPK (BioGRID) [PMID 35941108]; DNAJB2 (BioGRID) [PMID 33961781]; DNAJC10 (BioGRID) [PMID 35941108]; DNAJC11 (BioGRID) [PMID 32877691]; DNAJC5 (BioGRID) [PMID 31536960]; DNM1L (IntAct) [PMID 21274005]; DUSP22 (IntAct/BioGRID) [PMID 28514442, 33961781]; DYNLL1 (IntAct/BioGRID) [PMID 27173435, 35271311]; DYNLL2 (IntAct/BioGRID) [PMID 27173435, 33961781, 35271311]; DYRK2 (IntAct/BioGRID) [PMID 32707033]; E2F1 (BIND/IntAct/BioGRID) [PMID 12808131, 18660514, 30359437]; ECH1 (BioGRID) [PMID 31536960]; EEA1 (IntAct/BioGRID) [PMID 29568061]; EEF1A1 (IntAct/BioGRID) [PMID 21900206]; EHHADH (IntAct) [PMID 32296183]; EIF4E2 (BioGRID) [PMID 35941108]; ELAVL1 (BioGRID) [PMID 19322201]; ENDOG (BioGRID) [PMID 32877691]; EXD2 (BioGRID) [PMID 32877691]; EXOC1 (BioGRID) [PMID 35941108]; FADS6 (IntAct/BioGRID) [PMID 32296183]; FAF1 (BioGRID) [PMID 35831314].
DIABLO interacts with FH (BioGRID) [PMID 31536960]; FKBP7 (IntAct/BioGRID) [PMID 32296183]; FLOT1 (BioGRID) [PMID 32877691]; GABPA (BioGRID) [PMID 22863883]; GFER (IntAct/BioGRID) [PMID 28514442, 33961781]; GID4 (BioGRID) [PMID 33961781]; GINS3 (BioGRID) [PMID 35831314]; GMPPB (BioGRID) [PMID 22863883]; GOLGA3 (BioGRID) [PMID 32877691]; GOLGA4 (BioGRID) [PMID 35941108]; GPD2 (BioGRID) [PMID 32877691]; GPX4 (BioGRID) [PMID 33961781]; GRPEL1 (BioGRID) [PMID 31536960]; HAX1 (BioGRID) [PMID 32877691]; HK1 (BioGRID) [PMID 32877691]; HLA-B (IntAct) [PMID 17353931]; HNF4A (BIND) [PMID 14988562]; HNRNPH2 (BioGRID) [PMID 35941108]; HSD17B11 (BioGRID) [PMID 35941108]; HSD17B13 (IntAct/BioGRID) [PMID 32296183]; HSP90AA1 (BioGRID) [PMID 35831314]; HSPA1A (BioGRID) [PMID 32687490]; HSPA1B (BioGRID) [PMID 32687490]; HSPA7 (BioGRID) [PMID 32687490]; HSPD1 (IntAct) [PMID 20627101, 21274005].
DIABLO interacts with HTRA2 (BioGRID/HPRD) [PMID 11604410, 11606597, 32877691]; HTRA4 (IntAct/BioGRID) [PMID 31470122]; IARS2 (BioGRID) [PMID 31536960, 32877691]; IKBIP (BioGRID) [PMID 35941108]; IMMP1L (BioGRID) [PMID 31617661]; IMMT (BioGRID) [PMID 32877691]; IPO13 (BioGRID) [PMID 35941108]; ITFG1 (BioGRID) [PMID 25437307]; ITSN2 (BioGRID) [PMID 32877691]; KLF16 (IntAct/BioGRID) [PMID 35140242]; KLHL2 (IntAct/BioGRID) [PMID 28514442, 33961781]; LACTB (BioGRID) [PMID 32877691]; LARP7 (BioGRID) [PMID 35831314]; LATS1 (BioGRID) [PMID 35941108]; LDHB (BioGRID) [PMID 31536960]; LIMA1 (IntAct/BioGRID) [PMID 26496610]; LIMCH1 (BioGRID) [PMID 22863883]; LRRC49 (BioGRID) [PMID 32877691]; LTBR (BIND/BioGRID/HPRD) [PMID 12571250, 33961781]; MALT1 (BioGRID) [PMID 19234489]; MAML2 (IntAct/BioGRID) [PMID 21988832]; MAP3K7 (BioGRID) [PMID 32877691]; MAP7D3 (BioGRID) [PMID 35941108]; MAPT (IntAct) [PMID 35063084]; MAVS (BioGRID) [PMID 32877691].
DIABLO interacts with MAX (BIND) [PMID 12808131]; MCL1 (IntAct) [PMID 20627101]; MIA3 (BioGRID) [PMID 32877691]; MICOS13 (IntAct/BioGRID) [PMID 32296183]; MICU1 (BioGRID) [PMID 32877691]; MICU2 (BioGRID) [PMID 32877691]; MKI67 (IntAct/BioGRID) [PMID 26949251]; MKLN1 (BioGRID) [PMID 33961781]; MLF1 (BioGRID) [PMID 32877691]; MLF2 (BioGRID) [PMID 32877691]; MLLT11 (BioGRID) [PMID 35941108]; MMP20 (BioGRID) [PMID 31536960]; MPC2 (IntAct/BioGRID) [PMID 32296183]; MRPS2 (BioGRID) [PMID 32877691]; MRPS31 (BioGRID) [PMID 32877691]; MT-CO1 (IntAct) [PMID 20627101]; MT-CO2 (BioGRID) [PMID 32877691]; MTFR1 (IntAct/BioGRID) [PMID 28514442, 32296183, 32877691, 33961781]; MTFR2 (BioGRID) [PMID 32877691]; MTMR14 (BioGRID) [PMID 27432908]; MTX1 (BioGRID) [PMID 32877691]; MTX2 (BioGRID) [PMID 32877691]; MTX3 (BioGRID) [PMID 32877691]; MYC (BIND) [PMID 12808131]; MYO19 (BioGRID) [PMID 32877691].
DIABLO interacts with MYO1B (BioGRID) [PMID 35941108]; MYO6 (BioGRID) [PMID 32877691]; NAA50 (BioGRID) [PMID 32877691]; NAIP (BioGRID) [PMID 15280366]; NCAPD3 (BioGRID) [PMID 35941108]; NCKAP1 (BioGRID) [PMID 35831314]; NDUFA13 (BioGRID) [PMID 32877691]; NDUFA5 (BioGRID) [PMID 32877691]; NDUFA8 (BioGRID) [PMID 32877691]; NDUFAB1 (BioGRID) [PMID 31536960]; NDUFB10 (BioGRID) [PMID 32877691]; NDUFS1 (BioGRID) [PMID 32877691]; NDUFS3 (BioGRID) [PMID 32877691]; NDUFS5 (BioGRID) [PMID 32877691]; NDUFS8 (BioGRID) [PMID 32877691]; NR4A1 (BioGRID) [PMID 21988832]; NUF2 (BioGRID) [PMID 35941108]; OCIAD1 (BioGRID) [PMID 32877691]; OPA1 (BioGRID) [PMID 32877691]; OTUD1 (BioGRID) [PMID 33898171]; PAFAH2 (BioGRID) [PMID 31536960]; PAWR (IntAct) [PMID 18660514]; PDCD4 (BioGRID) [PMID 35831314]; PFDN4 (BioGRID) [PMID 31536960]; PGAM5 (BioGRID) [PMID 32877691].
DIABLO interacts with PHB1 (BioGRID) [PMID 27025967, 32877691]; PHB2 (BioGRID) [PMID 32877691, 33961781, 34079125]; PLRG1 (BioGRID) [PMID 35941108]; PMPCA (BioGRID) [PMID 32877691]; POLA1 (BioGRID) [PMID 35831314]; POLE4 (BioGRID) [PMID 35941108]; PRKCD (IntAct/BioGRID) [PMID 22465666]; PSMC1 (BioGRID) [PMID 35831314]; PSMD2 (BioGRID) [PMID 35831314]; PTCD3 (BioGRID) [PMID 32877691]; PUM2 (BioGRID) [PMID 32877691]; RAD23A (BioGRID) [PMID 31536960]; RANBP6 (BioGRID) [PMID 32877691]; RBM39 (BioGRID) [PMID 28302793]; RERE (BioGRID) [PMID 32877691]; RHBDD2 (IntAct/BioGRID) [PMID 32296183]; RHOT2 (BioGRID) [PMID 32877691]; RMDN2 (IntAct/BioGRID) [PMID 32296183]; RNF41 (BioGRID) [PMID 29560723]; RPF1 (BioGRID) [PMID 33961781]; SAMM50 (BioGRID) [PMID 32877691]; SCO2 (BioGRID) [PMID 32877691]; SEC22A (IntAct/BioGRID) [PMID 32296183]; SFT2D1 (IntAct/BioGRID) [PMID 32296183]; SFXN1 (BioGRID) [PMID 34079125].
DIABLO interacts with SLC17A9 (IntAct/BioGRID) [PMID 32296183]; SLC1A3 (BioGRID) [PMID 33961781]; SLC25A12 (BioGRID) [PMID 32877691]; SLC25A19 (BioGRID) [PMID 35941108]; SLC25A47 (BioGRID) [PMID 21988832]; SLC66A2 (IntAct/BioGRID) [PMID 32296183]; SNAP29 (BioGRID) [PMID 32877691]; SNAP47 (BioGRID) [PMID 32877691]; SNX27 (BioGRID) [PMID 34315543]; SSRP1 (BioGRID) [PMID 22863883]; STMN4 (IntAct/BioGRID) [PMID 32296183]; STOML2 (BioGRID) [PMID 32877691]; SURF2 (BioGRID) [PMID 26344197]; SYP (IntAct/BioGRID) [PMID 32296183]; TAB1 (BioGRID) [PMID 32877691]; TAF1 (BIND) [PMID 12808131]; TANK (BioGRID) [PMID 33961781]; TBK1 (BioGRID) [PMID 33961781]; TIMM13 (BioGRID) [PMID 32877691]; TIMM44 (BioGRID) [PMID 31536960]; TIMM8A (BioGRID) [PMID 32877691]; TIMM8B (BioGRID) [PMID 32877691]; TIMMDC1 (IntAct/BioGRID) [PMID 32296183]; TMEM11 (IntAct) [PMID 21274005]; TMX2 (BioGRID) [PMID 35941108].
DIABLO interacts with TMX3 (BioGRID) [PMID 35941108]; TNFSF14 (BioGRID/HPRD) [PMID 12571250]; TNIP2 (BioGRID) [PMID 27609421]; TOLLIP (IntAct/BioGRID) [PMID 21903422]; TOM1L2 (BioGRID) [PMID 32877691]; TOMM22 (BioGRID) [PMID 35941108]; TOMM40 (BioGRID) [PMID 35941108]; TOMM5 (BioGRID) [PMID 35941108]; TOMM6 (BioGRID) [PMID 35941108]; TOMM70 (BioGRID) [PMID 32877691]; TRAF1 (IntAct/BioGRID) [PMID 21903422, 25996949, 28514442, 33961781]; TRAF2 (IntAct/BioGRID/HPRD) [PMID 12571250, 20562859, 21903422, 28514442, 33961781, 35941108]; TRAF3 (HPRD) [PMID 12571250]; TRAF6 (IntAct/BioGRID) [PMID 17353931, 36098982]; TRIM67 (BioGRID) [PMID 36215168]; TTC19 (BioGRID) [PMID 32877691]; UBA1 (BioGRID) [PMID 31536960]; UBC (BioGRID) [PMID 27182664]; UBE2K (BioGRID) [PMID 20537984, 35027744]; UBL4A (BioGRID) [PMID 23246001]; UFM1 (IntAct/BioGRID) [PMID 21900206]; USP13 (IntAct/BioGRID) [PMID 19615732]; UTRN (BioGRID) [PMID 35831314]; VBP1 (BioGRID) [PMID 31536960]; VPS52 (BioGRID) [PMID 32877691].
DIABLO interacts with WASF2 (BioGRID) [PMID 35831314]; XIAP (BIND/IntAct/DIP/BioGRID/HPRD) [PMID 10929712, 11140637, 11140638, 11242052, 11257230, 11257231 and 42 more]; YAP1 (BioGRID) [PMID 35941108]; YKT6 (BioGRID) [PMID 32877691]; YME1L1 (BioGRID) [PMID 32877691]; YWHAE (BioGRID) [PMID 31536960]; YWHAG (BioGRID) [PMID 31536960, 35271311]; YWHAH (BioGRID) [PMID 31536960]; YWHAZ (BioGRID) [PMID 31536960]; ZNF746 (IntAct/BioGRID) [PMID 21900206]; ZRANB1 (BioGRID) [PMID 35944360].